Disease: congenital myopathy 17
Species: Xenopus tropicalis
Database: Alliance of Genome Resources disease annotations
Description: A congenital myopathy that is characterized by hypotonia and respiratory insufficiency present at birth with associated with high diaphragmatic dome on imaging and that has material basis in homozygous mutation in the MYOD1 gene on chromosome 11p15.
Identifier: DOID:0081349
Synonyms: CMYO17; CMYP17; congenital myopathy with diaphragmatic defects, respiratory insufficiency, and dysmorphic facies; MYOD1-RELATED CONDITION; MYODRIF; MYOPATHY, CONGENITAL, DUE TO MYOD1 DEFICIENCY
Parent terms: is a autosomal recessive disease; is a congenital myopathy; is a respiratory failure; is a Facies
Evidence codes: IEA electronic annotation

Associated genes (1):
- myod1 (myogenic differentiation 1): implicated via orthology, IEA based on MYOD1 (Hsa)
